GO term: Golgi to endosome transport
Species: Candida parapsilosis CDC317
Database: Gene Ontology annotations
Description: The directed movement of substances from the Golgi to early sorting endosomes. Clathrin vesicles transport substances from the trans-Golgi to endosomes.
Identifier: GO:0006895
Synonyms: Golgi to endosome vesicle-mediated transport; TGN to endosome transport; trans-Golgi to endosome transport
Parent terms: is a post-Golgi vesicle-mediated transport; is a cytosolic transport
Aspect: biological process
Evidence codes: IEA electronic annotation

Genes annotated directly (2):
- PEP1 (type I sorting receptor): acts upstream of or within, IEA
- CPAR2_101560 (uncharacterized protein): acts upstream of or within, IEA
